# nitrobenzene metabolic process

Organism: Sus scrofa
Source: Gene Ontology annotations
Aspect: biological process
Evidence codes: IEA electronic annotation

The chemical reactions and pathways involving nitrobenzene (nitrobenzol), a derivative of benzene with an NO2 group attached to the ring. It is a yellow aromatic liquid used in perfumery and manufactured in large quantities in the preparation of aniline.

Genes annotated directly (1):
- GSTM3 (glutathione S-transferase mu 3): involved in, IEA

Identifier: GO:0018916
Synonyms: nitrobenzene metabolism
Parent terms: is a benzene-containing compound metabolic process
